ZNF680 (zinc finger protein 680)
Homo sapiens, ChEA3, GTEx co-expression library

Content: the 300 genes whose expression follows the factor's most closely across GTEx samples

Co-expressed genes (300):
GCSH ALDH5A1 SRP9 LRP1B WDFY3-AS2 PEBP1 ACBD5 ANKRD46 COA5 ASF1A RNF170 OCIAD1 HDHD2 WASF3 BORCS7 SCD5 LINC01285 IL17D BDNF-AS RCBTB1 MOCS2 HDDC2 MEGF10 SLC25A18 MRPS14
NTRK2 TLCD5 DRC11 NPAS3 WWOX PTGR2 SNTA1 JUN-DT OBI1-AS1 GLUD1 CDH20 GOLM2 OTUD6B-AS1 C18orf32 MED29 ALDH7A1 PRTFDC1 ACYP2 ETNPPL DDAH1 RABL3 NDRG2 NORAD FAM120C LIX1
MSI2 GRID1 VAPB MIR9-2HG ACBD7 FAM171B NDUFA5 GABRG1 BAALC REEP5 ATPAF1 ST3GAL5 ARHGEF26-AS1 ASB3 AHCYL1 NUCKS1 HEPACAM STOX1 RANBP3L IGIP TMEM126B AQP4 POU3F2 SF3B4 ELOVL2
PPP2CB ETFRF1 SLC6A1 ATP1A2 SFXN5 NUDT3 ALDH6A1 ZFP1 TAPT1 NDP SLC48A1 CTNND2 MT3 ZFHX4-AS1 YWHAE RABEP1 NTPCR DHX8 AMOT MIR9-1HG PSD2 GPRC5B TXNL1 SNHG33 FBXL17
ATP8A1 GPM6B FAM168A BHLHE41 NKAIN3 CPE SRP14-DT KCNJ10 MLC1 MRO GABRA2 SLC25A5-AS1 HACD3 TTYH1 SERINC1 PON2 SOD1 SLC1A3 NR2E1 ABHD10 FAM181B RFTN2 DTNA RCHY1 HSDL1
GPC5 SEC62 AASDHPPT NDUFC2 TMEM106B MISO1 KAT2B USP46 CADM2 THNSL1 TRIM2 NGRN MTSS2 ABI2 FBXW11 GPR37L1 ERBB4 CHST10 BCAN CASD1 ABAT CHST1 GAREM2 SLC18B1 PHACTR3
PREX2 RAB35 LSAMP GET1 MRFAP1L1 PANTR1 ADCYAP1R1 ZNF302 APOE PCDH9 GRM3 ADGRA3 FAM107A LRRC3B TMA7 CRB1 KBTBD11 PTPRZ1 RPRD1A ENHO LYRM9 PFN2 NRBP1 PPP5D1P FSD1L
RNF11 ADCY2 ENOPH1 ASTN1 POU3F3 RUNDC3B RAB30 LMBRD2 SPRED1 TRIM23 TMEM161B-DT TSPAN7 LINC01114 CBR4 RIMS2 PARK7 MATR3 MAGI2 CSPG5 STON2 LYRM2 MAPK7 SLC1A2 LOH12CR2 SNN
THAP10 AGPAT3 SMIM8 OPHN1 CHFR GABARAPL2 CABLES1 DNAL1 ANP32E DYNLL2 FUNDC1 LINC02123 KIF1B SALL1 QKI GDF1 NLGN3 METRN LINC01998 ANKRD13C-DT NDFIP1 GPR75 OMG VMA21 NTSR2
MGAT4C ARNT2 LYRM7 SLC39A12 VBP1 PAAF1 PHYHIPL TUBB2B SNRNP25 RGS20 TMEM9 ATP1B2 DBX2 ARL6IP1 FAM199X GRIK4 SOX2 LGI1 AMER2 NKAIN4 OSTM1-AS1 WSB2 FN3K SLC10A3 DCLK2
CCDC106 BEX4 GPM6A TSR2 LHFPL3 KCNIP1 TMEFF1 ZNF271P MMD2 SCOC MPPED2 TOGARAM1 SHISA4 SCRN3 CTDP1 ABHD14A UROS HHIPL1 SEPTIN7 RBSN CDIP1 BEX3 SEPHS1 LRRN3 NCAN
RUFY3 GAL3ST3 KLHL32 ZNF398 SLC39A10 TMEM94 GRAMD2B TNIK STK38 ZNF410 NKIRAS1 LARS2 TMEM205 EPS15 TARS3 FMNL2 FAM149B1 MIR1915HG ZFR NCAM2 FRMD5 ANKS1B FOXRED2 PLP2 FAM169A
